Organism: Sus scrofa
Source: Gene Ontology annotations
Aspect: molecular function
Evidence codes: IEA electronic annotation

Genes annotated directly (2):
- CREBBP (CREB binding protein): enables, IEA
- KAT5 (lysine acetyltransferase 5): enables, IEA

Further genes annotated to more specific terms (1):
EP300

GO term: peptide lactyltransferase (CoA-dependent) activity
Catalysis of the reaction: (L-lysyl-[protein] + lactoyl-CoA = CoA + H+ + N(6)-lactoyl-L-lysyl-[protein].
Identifier: GO:0120300
Parent terms: is a acyltransferase activity, transferring groups other than amino-acyl groups
Child terms with annotated genes: histone lactyltransferase (CoA-dependent) activity (1)
